Organism: Mus musculus
Source: singleCellBase
Tissue: Cornea

Markers, PMID 31419300 (3):
- Krt13 (keratin 13)
- Krt19 (keratin 19)
- Muc4 (mucin 4)

Markers, PMID 31419300 (3):
Cdh1, Krt15, Pax6

Cell type: Epithelial cells, Cornea
Subtypes: Conjunctival epithelial cells
Papers: Single-Cell RNA Transcriptome Helps Define the Limbal/Corneal Epithelial Stem/Early Transit Amplifying Cells and How Autophagy Affects This Population
